Organism: Homo sapiens
Source: Harmonizome dataset DisGeNET Gene-Disease Associations
Set type: disease
Association: gene-disease associations curated from genetic association studies
Measurement: genetic association by data aggregation from genome-wide association and other genetic association studies

Genes (181):
PTEN, ITPRID2, TDRD1, TP53, MAD1L1, TKTL1, DNMT1, AR, CENPE, NFKB1, FBXW7, GAB2, PDE11A, MGMT, TRAF2, GSPT1, A1CF, OR10A4, CDH1, AKT1, DNMT3A, ASCC1, NLRP7, HPGDS, BSG,
RHO, CGB5, ARAF, PRDM14, DAZL, GSTM1, WT1, ADGRG6, ZFP42, KRAS, TEX14, CSH1, TBX1, KITLG, SPRY4, CDA, HDAC9, RAD51C, UCK2, CALM1, ALOX5, MMP2, RAP2B, MYCN, KRIT1,
MCM3AP, HNF1B, ATF7IP, CCND1, ESR1, RPE65, BMERB1, CLSTN1, RAB6B, CLUL1, BRCA1, DNMT3L, JUP, APOLD1, PEG3, DNAAF1, CCND2, KRT7, PPARG, PKNOX2, TERT, ALDH7A1, MLH1, ZFPM1, DMRT1,
AIFM3, MDM2, BCL2, GATA4, PIK3CA, CLPTM1L, ZNF638, CDKL2, GSTP1, MAPK1, HLA-DRB1, CALCA, TRO, PIWIL2, TNF, DND1, STK11, RAP1B, CDKN1A, CGB8, TIPIN, ALDH1A3, CGB3, FSHR, ARHGEF7,
GDF5, CASP3, MIF, DAZ3, AFP, FGFR3, CAMKMT, KIT, KIF20B, RAB1B, APOBEC3B, TFCP2L1, CALM2, PIWIL1, CD40, TP63, TFDP2, ARF3, GRB7, PDE8A, GSTT1, ZFP64, RESF1, PPM1E, HSD17B4,
AGO2, GDNF, ZWILCH, SPANXA1, TNFRSF8, SLAMF7, EPHB2, SLC25A44, PIWIL4, KDR, BAK1, CGA, MRC1, RLN1, CYP19A1, SLCO6A1, CSH2, CKAP4, MYOZ2, HSPA4L, ZNF257, NR4A3, RASSF1, CSF1, MSH5,
SLC12A9, FHIT, PSMD10, ESR2, MSH2, POU5F1, RFWD3, CALM3, ENTPD5, SPANXA2, PITX1, LHPP, SMUG1, TGFB1, GPR160, TRIM44, BCL10, ELK1, APOBEC1, HMMR, ALOX12B, PIK3CB, GSTK1, E2F1, RBM45,
GCNT1, UVRAG, CSF1R, PIK3CG, STK10, PIK3CD

Set: Testicular Germ Cell Tumor
Link: https://www.disgenet.org/browser/0/1/0/C1336708
